Relations of Homo sapiens PLA2G15 in curated interaction databases, through Pathway Commons

PLA2G15 interacts with BIRC3 (BioGRID) [PMID 30948266]; CCT2 (BioGRID) [PMID 33961781]; CCT6A (BioGRID) [PMID 33961781]; CCT6B (BioGRID) [PMID 33961781]; CCT7 (BioGRID) [PMID 33961781]; DDX39A (BioGRID) [PMID 32393512]; FBXO2 (BioGRID) [PMID 33961781]; FBXO6 (BioGRID) [PMID 22268729, 32409323]; GGH (BioGRID) [PMID 33961781]; HSPB1 (BioGRID) [PMID 25277244]; IGF2R (BioGRID) [PMID 33961781]; IMMT (IntAct/BioGRID/HPRD) [PMID 16169070]; MAX (BIND) [PMID 12808131]; MYC (BIND) [PMID 12808131]; PRKN (BioGRID) [PMID 35256949]; RNF7 (HPRD) [PMID 10230407]; SCGB2A1 (BioGRID) [PMID 33961781]; TCP1 (BioGRID) [PMID 33961781]; TGOLN2 (BioGRID) [PMID 35696571]; TRIM25 (BioGRID) [PMID 29117863].